# LncRNATCF7

Organism: Homo sapiens
Source: LncTarD

Positively regulated targets (1):
- DNMT1 (DNA methyltransferase 1): Cervical cancer, ceRNA(miR-155), cell invasion(+);cell migration(+); PMID 31696464
